# positive regulation of DNA-templated DNA replication

Organism: Saccharomyces cerevisiae S288C
Source: Gene Ontology annotations
Aspect: biological process
Evidence codes: IDA direct assay; IMP mutant phenotype

Any process that activates or increases the frequency, rate or extent of DNA-templated DNA replication.

Genes annotated directly (1):
- MEC1 (protein kinase MEC1): involved in, IMP PMID:23307868

Complexes and other annotated entities (1):
- DNA replication factor C complex, RFC1 variant: involved in, IDA (has input POL1) PMID:40928879

Further genes annotated to more specific terms (9):
- DBF4 (protein serine/threonine kinase activating protein DBF4)
- CDC28 (cyclin-dependent serine/threonine-protein kinase CDC28)
- FKH2 (forkhead family transcription factor FKH2)
- RFM1 (Rfm1p)
- MHR1 (mitochondrial 54S ribosomal protein mL67 MHR1)
- NTG1 (bifunctional N-glycosylase/AP lyase NTG1)
- RIM1 (Rim1p)
- FKH1 (forkhead family transcription factor FKH1)
- SUM1 (Sum1p)

Identifier: GO:2000105
Synonyms: positive regulation of DNA-dependent DNA replication
Parent terms: is a positive regulation of DNA replication; is a regulation of DNA-templated DNA replication
Regulates: positively regulates DNA-templated DNA replication
Child terms with annotated genes: positive regulation of nuclear cell cycle DNA replication (4); positive regulation of DNA-templated DNA replication initiation (5); positive regulation of mitochondrial DNA replication (3)
